Set: MED19
Organism: Homo sapiens
Source: Harmonizome dataset Hub Proteins Protein-Protein Interactions
Set type: hub protein
Association: protein-hub protein associations from aggregated protein-protein interaction data
Measurement: association by data aggregation
mediator complex subunit 19. MED19 is a component of the Mediator complex, which is a coactivator for DNA-binding factors that activate transcription via RNA polymerase II (Sato et al., 2003 [PubMed 12584197]).[supplied by OMIM, Oct 2008] (NCBI Entrez Gene Database, 219541)
Link: http://www.ncbi.nlm.nih.gov/gene/219541

Genes (122):
- FBL (fibrillarin rRNA 2'-O-methyltransferase)
- HSPA9 (heat shock protein family A (Hsp70) member 9)
- DNM2 (dynamin 2)
- MED12 (mediator complex subunit 12)
- MED14 (mediator complex subunit 14)
- ZBTB9 (zinc finger and BTB domain containing 9)
- AHCTF1 (AT-hook containing transcription factor 1)
- MED31 (mediator complex subunit 31)
- MED4 (mediator complex subunit 4)
- LMNA (lamin A/C)
- NOP58 (NOP58 ribonucleoprotein)
- DDX20 (DEAD-box helicase 20)
- MED13 (mediator complex subunit 13)
- RPS12 (ribosomal protein S12)
- ANAPC2 (anaphase promoting complex subunit 2)
- DDX31 (DEAD-box helicase 31)
- IPO4 (importin 4)
- HSPD1 (heat shock protein family D (Hsp60) member 1)
- DNAJA1 (DnaJ heat shock protein family (Hsp40) member A1)
- RNPS1 (RNA binding protein with serine rich domain 1)
- EIF4A1 (eukaryotic translation initiation factor 4A1)
- KPNA2 (karyopherin subunit alpha 2)
- MED7 (mediator complex subunit 7)
- NUMA1 (nuclear mitotic apparatus protein 1)
- CHD9 (chromodomain helicase DNA binding protein 9)
- MED18 (mediator complex subunit 18)
- SMN1 (survival of motor neuron 1, telomeric)
- MYBBP1A (MYB binding protein 1a)
- MED25 (mediator complex subunit 25)
- RANGAP1 (Ran GTPase activating protein 1)
- DCK (deoxycytidine kinase)
- DDX21 (DExD-box helicase 21)
- NOC4L (nucleolar complex associated 4 homolog)
- NPM1 (nucleophosmin 1)
- POLR2F (RNA polymerase II, I and III subunit F)
- MED24 (mediator complex subunit 24)
- MED17 (mediator complex subunit 17)
- HSPA1L (heat shock protein family A (Hsp70) member 1 like)
- TCOF1 (treacle ribosome biogenesis factor 1)
- HNRNPM (heterogeneous nuclear ribonucleoprotein M)
- ELL2 (elongation factor for RNA polymerase II 2)
- ANAPC5 (anaphase promoting complex subunit 5)
- RBM39 (RNA binding motif protein 39)
- SRSF3 (serine and arginine rich splicing factor 3)
- MED16 (mediator complex subunit 16)
- MED6 (mediator complex subunit 6)
- DHRS7B (dehydrogenase/reductase 7B)
- POLR2A (RNA polymerase II subunit A)
- SMC4 (structural maintenance of chromosomes 4)
- DNALI1 (dynein axonemal light intermediate chain 1)
- POLR2G (RNA polymerase II subunit G)
- POLR2J (RNA polymerase II subunit J)
- MED21 (mediator complex subunit 21)
- PTBP1 (polypyrimidine tract binding protein 1)
- GCN1 (GCN1 activator of EIF2AK4)
- EEF1A1 (eukaryotic translation elongation factor 1 alpha 1)
- PNN (pinin, desmosome associated protein)
- DDX39B (DExD-box helicase 39B)
- MED1 (mediator complex subunit 1)
- RADIL (Rap associating with DIL domain)
- ZCCHC10 (zinc finger CCHC-type containing 10)
- POLR2B (RNA polymerase II subunit B)
- DDX52 (DExD-box helicase 52)
- MED26 (mediator complex subunit 26)
- ANAPC1 (anaphase promoting complex subunit 1)
- PPIG (peptidylprolyl isomerase G)
- AFF4 (ALF transcription elongation factor 4)
- UBR5 (ubiquitin protein ligase E3 component n-recognin 5)
- MED19 (mediator complex subunit 19)
- CDC23 (cell division cycle 23)
- ACIN1 (apoptotic chromatin condensation inducer 1)
- MED23 (mediator complex subunit 23)
- DDB1 (damage specific DNA binding protein 1)
- POLR2D (RNA polymerase II subunit D)
- RPL36A (ribosomal protein L36a)
- CCNC (cyclin C)
- POLR2C (RNA polymerase II subunit C)
- POLR2L (RNA polymerase II, I and III subunit L)
- TTN (titin)
- RUVBL1 (RuvB like AAA ATPase 1)
- MED22 (mediator complex subunit 22)
- MED9 (mediator complex subunit 9)
- HCFC1 (host cell factor C1)
- RPAP2 (RNA polymerase II associated protein 2)
- DDX3X (DEAD-box helicase 3 X-linked)
- MED15 (mediator complex subunit 15)
- SRP68 (signal recognition particle 68)
- LUC7L3 (LUC7 like 3 pre-mRNA splicing factor)
- U2SURP (U2 snRNP associated SURP domain containing)
- LCS1 (lymphedema-cholestasis syndrome 1)
- POLR2I (RNA polymerase II subunit I)
- NONO (non-POU domain containing octamer binding)
- DDX50 (DExD-box helicase 50)
- TARDBP (TAR DNA binding protein)
- PRP4K (pre-mRNA processing factor kinase PRP4K)
- RSL1D1 (ribosomal L1 domain containing 1)
- NOP56 (NOP56 ribonucleoprotein)
- CDK8 (cyclin dependent kinase 8)
- MED30 (mediator complex subunit 30)
- MED8 (mediator complex subunit 8)
- TMPO (thymopoietin)
- MED10 (mediator complex subunit 10)
- MED27 (mediator complex subunit 27)
- HDAC6 (histone deacetylase 6)
- BAG2 (BAG cochaperone 2)
- MRPL53 (mitochondrial ribosomal protein L53)
- CDK19 (cyclin dependent kinase 19)
- POLR2H (RNA polymerase II, I and III subunit H)
- NOL8 (nucleolar protein 8)
- MED20 (mediator complex subunit 20)
- CMSS1 (cms1 ribosomal small subunit homolog)
- ZNF281 (zinc finger protein 281)
- MED13L (mediator complex subunit 13L)
- SNRPD1 (small nuclear ribonucleoprotein D1 polypeptide)
- NOLC1 (nucleolar and coiled-body phosphoprotein 1)
- HSPB2 (heat shock protein family B (small) member 2)
- NFKBIA (NFKB inhibitor alpha)
- MED11 (mediator complex subunit 11)
- MED28 (mediator complex subunit 28)
- UBTF (upstream binding transcription factor)
- POLR2E (RNA polymerase II, I and III subunit E)
- MED29 (mediator complex subunit 29)
